Phenotype: abnormal afferent lymphatic vessel morphology
Species: Mus musculus
Database: Mouse Genome Informatics, Mammalian Phenotype annotations of single-gene genotypes
Description: any structural anomaly in the lymphatic tubes entering the lymph node
Identifier: MP:0002349
Parent terms: is a abnormal lymphatic vessel morphology; is a abnormal lymph node morphology

Genes whose perturbation gives this phenotype (1):
- Efnb2 (ephrin B2): Efnb2<tm5.1Kln>/Efnb2<tm5.1Kln> PMID:15687262
